# Genes needed for lifespan extension by dietary restriction

Organism: Schizosaccharomyces pombe
Source: GenDR

Genes (6):
- sty1 (mitogen-activated protein kinase Sty1)
- wis1 (mitogen-activated protein kinase kinase Wis1)
- pka1 (cAMP-dependent protein kinase catalytic subunit Pka1)
- gpa2 (heterotrimeric G protein alpha-2 subunit Gpa2)
- atf1 (Atf-CREB family transcription factor Atf1)
- git3 (G-protein-coupled receptor Git3)
